microRNA set: NFATC1
Species: Homo sapiens
Database: miEAA, NPInter mature

microRNAs (1):
- hsa-miR-493-5p
